N-acetylmannosamine metabolic process
Homo sapiens, Gene Ontology annotations

The chemical reactions and pathways involving N-acetylmannosamine, the acetylated derivative of mannosamine, 2-amino-2-deoxymannose.

Identifier: GO:0006051
Synonyms: N-acetylmannosamine metabolism
Parent terms: is a amino sugar metabolic process
Aspect: biological process
Evidence codes: TAS traceable author statement

Genes annotated directly (1):
- NAGK (N-acetylglucosamine kinase): involved in, TAS PMID:10824116
